Organism: Homo sapiens
Source: ChEA3, GTEx co-expression library
Content: the 300 genes whose expression follows the factor's most closely across GTEx samples

Co-expressed genes (300):
DLX2, PPFIA3, EPHB6, CSTPP1, FGF22, HOXC13-AS, GRIN2D, ARHGEF4, HSD11B1L, CCK, AP1S1, CAMK2A, OLFM1, ELFN2, ABHD12B, ELOVL4, RTN4RL1, LINGO1, PAK6, SEPTIN5, BTBD2, MCUR1, CAMK2N1, LYPD5, KCNN1,
FNDC10, FBXO27, SMIM43, FBXW7, PSMG3, TLCD1, EFNA3, BCL11A, SMIM29, MPPED1, SHANK1, NANOS3, NLRP10, LIMK1, CABP1, LINC02247, ADGRA1, B3GNT4, NSMF, MIR137HG, FXYD7, CELSR2, KCNC2, LY6G6C, DLX1,
DPF1, ALOXE3, LORICRIN, ACER1, SOX21, DYNLL1, TAFA2, SAPCD2, KIF5A, OTUB1, FAM81A, TOLLIP, FAM234B, WNT7B, NCS1, FAM163B, NKPD1, WFDC5, PRKAR1B, TINCR, DLX5, CREG2, THEM5, PACSIN1, ATXN7L3,
PNMA8B, DLG2, IL37, KPLCE, TUBB2A, TNPO2, RNF227, PSAPL1, COL26A1, HS3ST6, ZNF385A, BPIFC, SHC3, NDFIP2, WDR47, CTNNBIP1, TLCD3A, RNF208, ALOX12B, GJB4, NELFB, TAFA1, ASPRV1, DDA1, LRFN2,
KCNH3, LYPD6B, KRTDAP, SMIM10L2B, LCE1C, NRG3, BEAN1, MEIS3, SERPINB7, DMKN, LCE2B, GSDMA, GAN, LYNX1, C1QL2, PDZD11, CPNE7, VPS26B, KPRP, DEAF1, GABBR2, RIN1, CACNG3, PPIA, ENC1,
BBLN, JPH3, AGAP3, SERPINA12, FOXRED2, CCDC85B, AP2S1, KLK5, BRINP2, MAP1A, SOHLH1, HRAS, LCE1A, LCE1B, RAB40C, DGKZ, KCNS1, ADCK2, ADGRB1, LIPM, C2CD4C, KCNV1, SYN1, BRSK1, CALML5,
DLGAP1-AS4, PHF24, SOX21-AS1, TBR1, LINC01476, IGFL3, TREX2, AK5, MGAT5B, HOPX, CDSN, LCE5A, FBXO41, C2orf80, MAP3K10, ACOT7, YWHAH, SLC17A7, GABRA3, KIAA1549L, FIBP, LINC00595, CDK5, KRT80, KCNAB2,
LCE2C, HR, GNB1, OR10A3, LINC01234, TMEM160, RAPGEF4, LMO4, RNF187, SNCB, ATCAY, SDR9C7, SNPH, SPTSSB, RAB6B, PTER, FLG2, LAMTOR4, BHLHA9, CACNG8, LINC01007, CBLN2, CHCHD6, IDS, LCE2D,
GAP43, FGFR3, LCE1F, RTL10, C11orf87, LRP4, SBSN, LCE6A, TFPT, ANKRD35, GJB3, SEPTIN3, PPME1, GNG3, CEP15, PTPRD-DT, KCNK7, TMPRSS13, ZDHHC22, NIPAL4, NPTXR, SULT4A1, TMEM45A, TTC9B, FEZF2,
KCTD16, BLMH, ROSSALIND, KCNK4, CHN1, CASKIN1, RAPGEFL1, KATNB1, PPP2R2C, CTNNA2, ABCA12, ADORA2B, BTBD9, KLC3, RASL10A, FGD1, LGALS7, XKRX, IL36B, WIPF2, CAMK1D, CLEC2L, AGBL4, CAMSAP3, STX1A,
DEGS1, ADGRB2, POU2F3, ELMOD1, SPTBN2, RIMS3, PLPPR5, KRT77, AADACL2, NME1, LCE4A, KCNIP3, HARS1, RUNDC3A, SLC46A2, TGM5, NPM2, C2CD4D, RDH12, PIK3R2, EPN2, C5orf46, RLIG1, TMEM132D, C1orf216,
OLFM2, LCE2A, CACNG7, KLK7, TMEM121, LINC01361, LHX2, RGS4, RAB3A, NCALD, POF1B, SLITRK1, NELL1, ELAVL4, HECW1, GPRIN1, MAP2, GDAP1L1, FAM167A, ZFP41, PNMA6A, TSLIG3C, ADGRF2P, ASB6, DLX3

Transcription factor: NPAS1 (neuronal PAS domain protein 1)
